# hyperparathyroidism

Organism: Homo sapiens
Source: Harmonizome dataset GeneRIF Biological Term Annotations
Set type: biological term
Association: gene-biological term associations from literature-supported statements describing functions of genes
Measurement: association by literature curation

A parathyroid gland disease characterized by an overactivity of the parathyroid glands, leading to an excess of parathyroid hormone in the body. (Human Disease Ontology, DOID_13543)

Genes (34):
ACE, ADM, AIP, APLN, CASR, CCND1, CDC73, CDKN1A, CDKN1B, COL1A1, CTRC, CYP27B1, FGF23, FGFR1, GC, GCM2, GHRH, HNF1B, IGFBP4, IL6R, KCNQ1, KL, LEPR, MEN1, NOS3,
PRSS2, PTH, RET, SDHAF2, SLC26A6, SOST, TNFRSF11B, VDR, WT1
